FOXR1 (forkhead box R1)
Homo sapiens, ChEA3 tissue library, liver

Content: genes co-expressed with the factor in samples of this tissue

Co-expressed genes (300):
RP11-752G15.4, GSG1L2, CTD-2230M5.1, CTD-2377D24.2, IMP3P2, RP11-345I18.6, RP11-546B8.6, KRT81, L1CAM, RP11-109P14.2, AC024162.2, RP11-644F5.17, AE000658.25, MYPN, RP11-361F19.1, LHX5, RP5-1125M8.3, SF3A1, AVPR2, NPY4R2, RP11-419C19.3, NDOR1, CTD-2135J3.4, NPY4R, CTB-14A14.1,
RIMS4, PRPF8, RP11-326K13.2, AC123900.2, MARK2P14, AC098614.3, SNRPCP1, BASP1, GRIN2D, IGKV1-22, CDKN2A, TCOF1, ANKRD63, RP11-56H7.2, RP5-892F13.2, PAX4, STXBP1, CHRNA9, DMRTA2, IGHV3OR16-16, RP1-85D24.3, DLX3, KIAA0319, RP11-350O14.18, CDK5R2,
TLX3, GABRQ, IGLVIV-59, RABL6, RP11-326A19.2, DNM1P17, CBX2, SHISAL1, AC010184.1, RRP1B, LMO1, NCOR2, RP11-241M13.2, BRPF1, RP1-229K20.5, FOXM1, MCCD1P2, NUP188, RP11-428O23.1, HOXC5, AKR1B1, DDX23, GPR156, ELF4, HCFC1,
LARP1, SIX2, TRBV23OR9-2, IGKV7-3, RAD51L3-RFFL, NONO, POLR2A, PWP2, NLGN3, NUP210, PDGFRB, DPY19L2P5, GCN1, ADCY3, DCAF13P2, ATP13A1, RP11-989E6.11, RP11-165D20.1, CTD-2319I12.9, RP11-31H15.2, TLE2, OR6K3, FAM78A, TKT, NEUROG2,
MAML1, MTCYBP22, KRT9, RSPH4A, LAS1L, UGT1A7, NMNAT2, GFY, HLA-DPA2, HNRNPAB, U2AF1, KNOP1P3, IMMP1LP3, GBX2, YBX1, CAD, SETD1B, CDC25B, MGAT5B, SNAPC4, RP11-565H13.3, DDX39BP2, SPINK6, AF146191.8, NKAIN1P1,
HR, CH507-42P11.8, FIBCD1, LDHB, RAD21, FMNL1, MPP2, WBP11, DEFA1, KMT5AP1, PRKX, IGHV2OR16-5, USP5, IGHJ3P, SEC16A, MAP1S, GATA2, LLNLR-271C9.1, CHAF1A, RP11-342M3.2, TLE3, NOTCH1, CH17-8C20.4, IGHV3-25, TMEM250,
KCNJ12, OR4C49P, NOP2, CIZ1, CHERP, FAAHP1, CYCSP6, SEC13P1, PSAP, VN1R96P, AK4P3, DEFA3, PNPLA1, PHF19, OR2B11, QSOX2, ZMYND19, ULK1, JPH3, CLCA2, RP11-1166P10.8, CFAP144P2, NSUN2, PDXK, HMGXB3,
IGHV3OR16-9, ADGRL1, PTBP1, DPPA2, PRRC2B, CD24P2, RP11-191A15.4, CTSG, MTATP6P21, LRFN1, IGHV3-52, HCN2, CRYBA2, AC091180.1, LL22NC03-88E1.18, PRSS21, RCC2, SLC6A6, FRAT2, PKN3, CITED1, MAP7D1, GRAMD1B, SLC7A5, PFAS,
CH17-60O17.7, RPL23AP94, FOXL2NB, FOXO6, ARHGAP39, RHOV, GNG13, IRAK1, PGAM5, GMIP, HOXC6, CA1, PITPNM1, PRRC2A, IGHJ1P, NACC1, WNT6, ANAPC2, AC073415.2, IGHV3-35, DEFA1B, NELFB, IGHV3-72, KIF18B, DOK3,
RPL8, CCDC77, RP11-554D14.4, PITX1, TMSB4XP3, TSSK5P, MED12, NT5C1A, HOXC13, IGHV3OR16-7, RP5-1100H13.3, STIP1, DPYSL5, TDRD9, PTPRU, EGR4, CDK16, SMIM45, CDC6, EHMT1, ZNF385A, OTUD1, FOXL2, BCAR3, OXCT1,
RP11-434D2.9, LRFN4, KSR1, RPL18AP2, RPL12P18, INCENP, RP1-85D24.1, MNX1, C1QTNF6, TRAJ41, FXR2, CLSPN, HOXC9, GPR84, PRRT4, SCAF1, TNFAIP3, LTF, DEFA4, DHX30, DNMT1, MTCO1P8, IGHV3-71, MYBBP1A, SETD1A,
TWNK, IGHV3-7, RP3-431A14.4, ASCL3, IGHJ2P, SH3GL2, TROAP, PSMC3IP, MMP25, BPI, FBRSL1, MMP9, DHX37, PRDM15, AZU1, MYO10, JADE2, RAVER1, OSM, RP11-434D2.10, ATP1A3, MMP8, GMEB2, MYBL2, RETN
